Organism: Homo sapiens
Source: Harmonizome dataset GO Molecular Function Annotations 2025
Set type: molecular function
Association: gene-molecular function associations from curated gene annotations
Measurement: association by literature curation

Genes (163):
FOXK2, DXO, ADPRH, MSH2, MAPK12, PSPH, RAN, PI4K2A, IRAK3, EPHX2, MAP3K20, FEN1, MAP3K6, IDH3G, PCDHB16, OXSR1, MVK, MSH6, PIF1, RHEB, MARK1, TUFM, S100P, CDC42BPB, PAPOLA,
POLR1A, DYRK3, PINK1, TSSK6, AASDHPPT, CDC42BPA, IDH1, PGM1, SRPK2, NUDT8, MAP3K5, STK4, CDC123, THTPA, CLASP1, LIG4, PLSCR3, ENDOV, BRSK2, SNCA, ADPRS, CIB1, CIB2, STK38L, NIM1K,
GNAI1, ADCY2, NLK, FAN1, PDCD6, MAST2, EXD2, MOV10L1, SIK2, REXO2, ITGB1, TSSK2, DIS3L2, DYRK2, MARK2, RRAGC, NUDT12, GCLC, GEN1, BRSK1, SRR, NUDT5, HPRT1, LRRK2, TDG,
TOP2A, PGP, CIB3, THG1L, IMPA1, TDP2, NUDT19, KRTAP11-1, SRPK1, NUAK2, FARSA, POLR2A, MORC2, NEK6, CERK, SIK3, TKT, CILK1, PDXP, STK38, NLRC4, MTPAP, MTHFD2, ALPP, ENOSF1,
STK24, PRKACB, STK26, POLK, DCTPP1, CIB4, HPGDS, XYLT2, UBA2, ABL2, FARSB, NT5C3A, SNRK, LOC102724428, STK11, TESC, YDJC, RAP2A, TPPP, PDXK, DHX36, LATS1, NUDT7, PLK1, SEPTIN4,
ERN1, EXTL3, PCK1, IDH2, TSSK4, ERN2, TSSK1B, TSSK3, ABL1, EYA2, IDH3A, CDC42BPG, MED12, NUDT16, PLSCR1, POLR3A, PRNP, HMGCL, ATP4A, CLYBL, PDE2A, TREX2, ILK, DUT, MAP2K7,
FIGNL1, XXYLT1, NUDT3, PRTFDC1, NME1, GMNN, WRN, ATP10D, IDI1, SPHK1, ENDOG, PRIM1, NT5C1A

Set: magnesium ion binding
Interacting selectively and non-covalently with magnesium (Mg) ions. (Gene Ontology, GO_0000287)
Link: http://amigo.geneontology.org/amigo/term/GO:0000287
